# porphyria

Organism: Rattus norvegicus
Source: Alliance of Genome Resources disease annotations
Evidence codes: IEA electronic annotation; IEP expression pattern

An inherited metabolic disorder that involves certain enzymes in the heme bio-synthetic pathway resulting in the overproduction and accumulation of the porphyrins.

Associated genes (8):
- Aco1 (aconitase 1): implicated via orthology, IEA based on Irp-1A (Dme)
- Alas1 (5'-aminolevulinate synthase 1): marker, IEP PMID:7547054
- Epo (erythropoietin): implicated via orthology, IEA based on EPO (Hsa)
- Gbe1 (1,4-alpha-glucan branching enzyme 1): implicated via orthology, IEA based on Agbe (Dme)
- Hmbs (hydroxymethylbilane synthase): implicated via orthology, IEA based on HMBS (Hsa)
- Ireb2 (iron responsive element binding protein 2): implicated via orthology, IEA based on Irp-1A (Dme)
- Ppox (protoporphyrinogen oxidase): implicated via orthology, IEA based on Ppox (Dme)
- Urod (uroporphyrinogen decarboxylase): marker, IEP PMID:3596746 | implicated via orthology, IEA based on Urod (Dme)

Further genes annotated to more specific terms (13):
- Abcg2 (ATP binding cassette subfamily G member 2)
- Alad (aminolevulinate dehydratase)
- Alas2 (5'-aminolevulinate synthase 2)
- Clpx (caseinolytic mitochondrial matrix peptidase chaperone subunit X)
- Cpox (coproporphyrinogen oxidase)
- Cyp1a1 (cytochrome P450, family 1, subfamily a, polypeptide 1)
- Cyp1a2 (cytochrome P450, family 1, subfamily a, polypeptide 2)
- Fech (ferrochelatase)
- G6pd (glucose-6-phosphate dehydrogenase)
- Gstm1 (glutathione S-transferase mu 1)
- Gstm2 (glutathione S-transferase mu 2)
- Hfe (homeostatic iron regulator)
- Uros (uroporphyrinogen III synthase)

Identifier: DOID:13268
Synonyms: disorder of porphyrin and hem metabolism; disorder of porphyrin metabolism; hematoporphyria; porphyrias; porphyrin disorder; porphyrin disorders
Parent terms: is a inherited metabolic disorder
Child terms with annotated genes: cutaneous porphyria (3); acute porphyria (17); Hepatic Porphyrias (16)
